GO term: Flemming body
Species: Bos taurus
Database: Gene Ontology annotations
Description: A cell part that is the central region of the midbody characterized by a gap in alpha-tubulin staining. It is a dense structure of antiparallel microtubules from the central spindle in the middle of the intercellular bridge.
Identifier: GO:0090543
Parent terms: is a cellular anatomical structure; part of midbody
Aspect: cellular component
Evidence codes: IEA electronic annotation

Genes annotated directly: located in, IEA (15):
EXOC7, CNTRL, CHMP4C, EXOC2, PDCD6IP, ZFYVE19, VPS4B, KIF23, EXOC1, VPS4A, IST1, NUP62, CEP55, ARF6, BIRC6
